GO term: extracellular vesicle
Species: Nakaseomyces glabratus CBS 138
Database: Gene Ontology annotations
Description: Any vesicle that is part of the extracellular region.
Identifier: GO:1903561
Parent terms: is a vesicle; is a extracellular membrane-bounded organelle
Aspect: cellular component
Evidence codes: IDA direct assay

Genes annotated directly (2):
- YPS9 (pepsin-like aspartic protease): located in, IDA PMID:40890180
- YPS3 (pepsin-like aspartic protease): located in, IDA PMID:40890180
